Organism: Mus musculus
Source: MSigDB 2026.2.Mm, Mammalian Phenotype Ontology

Members (568):
Mesp2, Fntb, T, Dhx29, Borcs6, Ccdc59, Megf8, Gcn1, Dppa1, Enpp2, Wasl, Rac1, Lamb1, Dync2h1, Brca1, Casc3, Cluap1, Bicc1, Rad9a, Gdf3, Gatad2a, Mdh2, Bmp2, Rab11a, Tcof1,
Mpi, Ankrd11, Bmp7, Max, Pigq, Tedc2, Ctbp2, Foxj1, Rbl2, Mgrn1, Tjp1, Nkx3-2, Lmo2, Rttn, Porcn, Pabir1, Dnm1l, Sepsecs, Mesd, Sall4, Ankmy2, Pcgf6, Elof1, Lias, Dkk1,
Kif5b, Gt(ROSA)26Sor, Hsp90b1, Ctnnbip1, Pibf1, Sass6, Crb2, Hgs, Dact1, Ugdh, Dnah11, Hnrnpu, Ldb1, Strn3, Ptpn12, Chd7, Usp8, Wnt3, Mrps25, Rad51d, Rdh10, Furin, Exoc4, Foxb1, Shh,
Arc, Nog, Ndufb5, Ctnnb1, Ramac, Alg8, Dsp, 2310011J03Rik, Pbx1, Strap, Kctd5, Mtpap, Txnrd1, Ehbp1, Dlg3, Armc5, Foxd3, Cited2, Myrf, Ugcg, Cdk8, Phactr4, Arpp19, Ints10, Ccdc93,
Pierce1, Cd2bp2, Lefty2, Ep300, Cnbp, Qki, Mdfi, Tctn1, Tcf7l1, Cpap, Usp39, Stat3, Hif1a, Cul4b, Ift52, Noto, Tpt1, Nars2, Nadk2, Rbm3, Itgb1, Trp63, Pdpk1, Utp3, Srd5a3,
Phgdh, Apc, Actr5, Ubiad1, E4f1, Cep164, Hus1, Cops5, Kdm2a, Mmachc, Ptbp1, G3bp1, Kif3b, Ift122, Hira, Mdm2, Kdm1a, Cdx2, Pcsk6, Ddx6, Ptpn11, Romo1, Fn1, Stk11, Cul3,
Arf4, Vcan, Rev3l, Clpx, Ptk7, Mgat1, Ncstn, Usp9x, Hyls1, Mrpl22, Zic2, Fars2, Ndufa11, Rab10, Invs, Tenm4, Hnf4a, Tbx20, Foxh1, Ror2, Hhex, Isyna1, Eipr1, Atad3a, Tctn2,
Smad4, Chmp5, Ift43, Arl13b, Notch1, Diaph3, Axin1, Pgap6, Mllt3, Tcf15, Nsmce2, Clcc1, Gdf11, Ubtf, Mob4, Ndufa9, Eloa, Rfc1, Dhx9, Cnot9, Vps54, Serpinb5, Tlk2, Lmbrd1, Lrp6,
Zmym2, Grhl3, Pdgfra, Dab2, Uhrf1, Chp1, Ilk, Syf2, Fastkd5, Ube2m, Fktn, Cripto, Tgds, Flcn, Acvr2a, Sbds, Dolk, Tomm70a, Smo, Terc, Pnpla6, Ttbk2, Kmt2b, Wnt3a, Rangap1,
Hars2, Rasa1, Kat2a, Cyp26a1, Bmp8b, Tpk1, Fkbp8, Asf1a, Nr4a3, Tfap2a, Mrpl3, Mixl1, Uqcr10, Epb41l5, Commd1, Trit1, Dnaaf11, Dhx30, Wls, Dpy30, Chd8, Nhlrc2, Traf7, Got2, Mesp1,
Pnn, Gpx4, Rgl1, Dph1, Dand5, Intu, Six3, Psmd4, Amot, Rprd2, Fgfr1, Glmn, Chd1, Lmx1b, Ss18, Taf13, Plpp3, Ift56, Lama1, Wdr35, Fgfr2, Setd1a, Glrx3, Scrib, Nodal,
Ndufs8, Procr, Rad50, Washc4, Bicral, Urm1, Ift46, Uggt1, Vrtn, Cdk20, Vangl2, Clxn, Actr8, Tmem132a, Flrt3, Det1, Sfmbt2, Tfg, Prkar1a, Tead1, Vps41, Mtx2, Nr6a1, Mbtps1, Pkm,
Palb2, Dnmt1, Flt1, Slc34a2, Pdhb, Tbx6, Uqcc3, Cdh5, Cep120, Folr1, Tmem67, Mks1, Cers1, Dph3, Paxip1, Pcgf1, Tmem70, Tfap2c, Gpr161, Mrps18c, Rbm14, Acvr2b, Cars2, Nphp3, Gli2,
Adamts9, Arid1a, 2700049A03Rik, Poglut1, Cul1, C2cd3, Rad1, Tjp2, Afdn, Gm42742, Mtch2, Rps6ka6, Opa1, Mtor, Zfat, Ints15, Myc, Smad5, Alg13, Has2, Pgp, Gata4, Vps26a, Elf5, Dennd1a,
Kat7, Sox17, Otx2, Atp1b1, Ovol2, Kif3a, Hdac3, Metrn, Mrps22, Brca2, Zfp949, Zfr, Fgf8, Hlcs, Stil, Pprc1, Spint2, Ecsit, Gmeb2, Rnaseh2b, Cmtr2, Fermt2, Tmed2, Sp2, Bmp4,
Sptssa, Nup98, Arhgef7, Cstf2, Zbtb17, Htt, Tdg, Nsd1, Aph1a, Rnf111, Disp1, Mib1, Alg5, Zeb2, Lhx1, Pcnp, Mapk1, Elp1, Pten, Cfc1, Snrnp40, Numb, Med12, Pkn2, Krit1,
Psen1, Grb2, Ipo11, Strip1, Smad2, Bcor, Pofut2, Ska2, Slc2a1, Arnt, Frs2, Pisd, Cyfip1, Metap2, Pign, Bcs1l, Psmg1, Eif4g2, Yap1, Map4k4, Faf2, Bmpr2, Mrpl44, Amn, Ift57,
Pik3c3, Cdh2, Tal1, Lfng, Ptprb, Hand1, Cenpo, Ppp1r8, Xrcc2, Myh9, Exosc1, Csk, Sox2, Ipmk, Vcl, Rfx3, Nf2, Mrpl41, Rrn3, Dad1, Bard1, Prkci, Rpl10a, Slc31a1, Slc30a9,
Dync2li1, B4gat1, Trim28, Ext1, Hes7, Ext2, Ppp1r35, Timm22, G6pdx, Dctn1, Pole2, Dbn1, Itga5, Hnf1b, Cops2, Trim33, Cep41, Trim59, Pax3, Greb1l, Gclc, Xrcc1, Ipo9, Dll3, Huwe1,
Cxxc1, Pelo, Acvr1, Kdm8, Wdr25, Pkd1l1, Col2a1, Setd2, Ift88, Ezh2, Daxx, Smad1, Suz12, Cc2d2a, Arpc5, Kdm5c, Pkd2, Isca1, Mars2, Ccp110, Cyp26b1, Nr5a2, Dll1, Usb1, Tln1,
Supt20, Pitx2, Ndufa13, Cep20, Nono, Hacd2, Smg1, Snai1, Rab7, Hnrnpc, 4933427D14Rik, Polg2, Aldh1a2, Tsg101, Fuz, Sdhaf2, Ndufs7, Chrd, Cubn, Mbd4, Ubr5, Foxa2, Efnb2, Kdm6a, Ccdc160,
Rps27, Ddx59, Vps45, Tlx2, Sp8, Ppox, Atrx, Hsbp1, Rapgef2, Ptk2, Nckap1, Kmt2a, Dnaaf2, Prickle1, Srf, Mthfd1l, Efl1, Junb, Otud5, Bptf, Rbbp7, Ripply2, Rpgrip1l, Gata6, Cops3,
Prdm15, Ylpm1, Dap3, Zic3, Foxf1, Nup54, Ckap5, Cimap3, Tsix, Ccnf, Akap17b, Ift172, Zfp568, Ap2s1, Sufu, Rnf2, Drap1, Zfp710

Set: MP_ABNORMAL_DEVELOPMENTAL_PATTERNING
abnormal systematic arrangement of the developing body along an axis
Exact source: MP:0002084
